Organism: Homo sapiens
Source: Enrichr library Azimuth 2023
Set type: marker genes of a cell type
Resource: https://azimuth.hubmapconsortium.org/

Genes (9):
CACNA2D1 DZIP1 GABRG3 LINC02251 NR2F1 NR2F2-AS1 OSMR-DT SERPINA3 TCIM

Gene list: Tonsil-L1-Follicular Dendritic
